Organism: Homo sapiens
Source: Harmonizome dataset GO Cellular Component Annotations 2023
Set type: cellular component
Association: gene-cellular component associations from curated gene annotations
Measurement: association by literature curation

Genes (16):
- GPR143 (G protein-coupled receptor 143)
- RAB32 (RAB32, member RAS oncogene family)
- PMEL (premelanosome protein)
- RAB27A (RAB27A, member RAS oncogene family)
- TPCN2 (two pore segment channel 2)
- ATP7A (ATPase copper transporting alpha)
- TYR (tyrosinase)
- SLC45A2 (solute carrier family 45 member 2)
- TH (tyrosine hydroxylase)
- RAB38 (RAB38, member RAS oncogene family)
- BACE2 (beta-secretase 2)
- TYRP1 (tyrosinase related protein 1)
- DCT (dopachrome tautomerase)
- ABCB6 (ATP binding cassette subfamily B member 6 (LAN blood group))
- OCA2 (OCA2 melanosomal transmembrane protein)
- MREG (melanoregulin)

Set: pigment granule membrane
Link: http://amigo.geneontology.org/amigo/term/GO:0090741
